inositol-1,3,4-trisphosphate 4-phosphatase activity
Homo sapiens, Gene Ontology annotations

Catalysis of the reaction: D-myo-inositol 1,3,4-trisphosphate + H2O = myo-inositol 1,3-bisphosphate + phosphate.

Identifier: GO:0017161
Parent terms: is a inositol trisphosphate phosphatase activity
Aspect: molecular function
Evidence codes: EXP inferred from experiment; IEA electronic annotation; ISS sequence or structural similarity; TAS traceable author statement

Genes annotated directly (2):
- INPP4A (inositol polyphosphate-4-phosphatase type I A): enables, TAS; ISS; IEA
- INPP4B (inositol polyphosphate-4-phosphatase type II B): enables, EXP PMID:24070612; TAS; IEA
